STARGARDT DISEASE 1 (disorder)
Homo sapiens, Enrichr library DisGeNET

Set type: genes associated with a disease
Resource: https://www.disgenet.org

Genes (13):
ELOVL4 ARMS2 ABCG2 ABCA4 RPE PROM1 MFSD8 DPYS CNGB3 PRPH2 PLXNA2 DPYD RS1
